Organism: Canis lupus familiaris
Source: Gene Ontology annotations
Aspect: biological process
Evidence codes: IEA electronic annotation; ISS sequence or structural similarity

Genes annotated directly (4):
- IL10RA (interleukin 10 receptor subunit alpha): involved in, IEA
- INAVA (innate immunity activator): involved in, IEA
- SOX9 (SRY-box transcription factor 9): involved in, ISS
- TLR4 (toll like receptor 4): involved in, IEA

GO term: intestinal epithelial structure maintenance
A tissue homeostatic process required for the maintenance of the structure of the intestinal epithelium.
Identifier: GO:0060729
Synonyms: epithelial structure maintenance of intestine; maintenance of intestinal epithelium
Parent terms: is a maintenance of gastrointestinal epithelium
